microRNA set: MIGA2
Species: Homo sapiens
Database: miEAA, miRTarBase mature

microRNAs (67):
- hsa-miR-1233-5p
- hsa-miR-1265
- hsa-miR-1273h-5p
- hsa-miR-130a-3p
- hsa-miR-130b-3p
- hsa-miR-1468-3p
- hsa-miR-149-3p
- hsa-miR-181a-5p
- hsa-miR-181b-5p
- hsa-miR-181c-5p
- hsa-miR-181d-5p
- hsa-miR-19a-3p
- hsa-miR-19b-3p
- hsa-miR-27a-3p
- hsa-miR-27b-3p
- hsa-miR-301a-3p
- hsa-miR-301b-3p
- hsa-miR-302a-3p
- hsa-miR-302b-3p
- hsa-miR-302c-3p
- hsa-miR-302d-3p
- hsa-miR-302e
- hsa-miR-30b-3p
- hsa-miR-3133
- hsa-miR-3150b-3p
- hsa-miR-323a-5p
- hsa-miR-3666
- hsa-miR-3689a-3p
- hsa-miR-3689b-3p
- hsa-miR-3689c
- hsa-miR-372-3p
- hsa-miR-373-3p
- hsa-miR-4257
- hsa-miR-4262
- hsa-miR-4295
- hsa-miR-454-3p
- hsa-miR-4728-5p
- hsa-miR-4773
- hsa-miR-4784
- hsa-miR-513a-5p
- hsa-miR-519a-3p
- hsa-miR-519b-3p
- hsa-miR-519c-3p
- hsa-miR-520a-3p
- hsa-miR-520b-3p
- hsa-miR-520c-3p
- hsa-miR-520d-3p
- hsa-miR-520e-3p
- hsa-miR-542-3p
- hsa-miR-548aj-5p
- hsa-miR-548aw
- hsa-miR-548f-5p
- hsa-miR-548g-5p
- hsa-miR-548x-5p
- hsa-miR-555
- hsa-miR-6134
- hsa-miR-6778-5p
- hsa-miR-6779-5p
- hsa-miR-6780a-5p
- hsa-miR-6785-5p
- hsa-miR-6799-5p
- hsa-miR-6883-5p
- hsa-miR-7106-5p
- hsa-miR-765
- hsa-miR-876-3p
- hsa-miR-9-5p
- hsa-miR-92a-3p
